interleukin-22 receptor activity
Gallus gallus, Gene Ontology annotations

Combining with interleukin-22 and transmitting the signal from one side of the membrane to the other to initiate a change in cell activity.

Identifier: GO:0042018
Synonyms: IL-22 receptor activity; IL-22R
Parent terms: is a cytokine receptor activity
Aspect: molecular function
Evidence codes: IEA electronic annotation

Genes annotated directly (2):
- IL22RA2 (interleukin 22 receptor subunit alpha 2): enables, IEA
- IL22RA1 (interleukin 22 receptor subunit alpha 1): enables, IEA
